Organism: Mus musculus
Source: Mouse Genome Informatics, Mammalian Phenotype annotations of single-gene genotypes
Further genes annotated only to more specific terms: 449

Genes whose perturbation gives this phenotype (61):
- Adgrg3 (adhesion G protein-coupled receptor G3): Adgrg3<tm1Zgwg>/Adgrg3<tm1Zgwg> PMID:24113187
- Apobec3 (apolipoprotein B mRNA editing enzyme, catalytic polypeptide 3): Apobec3<Gt(XN450)Byg>/Apobec3<Gt(XN450)Byg> PMID:18772436
- Avpr1a (arginine vasopressin receptor 1A): Avpr1a<tm1Sbhu>/Avpr1a<tm1Sbhu> PMID:12576226
- Cd19 (CD19 antigen): Cd19<tm1(cre)Cgn>/Cd19<tm1(cre)Cgn> PMID:7543183
- Cd22 (CD22 antigen): Cd22<tm1Msn>/Cd22<tm1Msn> PMID:8864124
- Cd28 (CD28 antigen): Cd28<tm1Pjl>/Cd28<tm1Pjl> PMID:12752681
- Cd40 (CD40 antigen): Cd40<tm1Arah>/Cd40<tm1Arah> PMID:11418692
- Cd79a (CD79A antigen (immunoglobulin-associated alpha)): Cd79a<tm6Cgn>/Cd79a<tm6Cgn> PMID:16860757
- Cd80 (CD80 antigen): Cd80<tm1Shr>/Cd80<tm1Shr> PMID:9075931
- Chrnb2 (cholinergic receptor nicotinic beta 2 subunit): Chrnb2<tm1Jpc>/Chrnb2<tm1Jpc> PMID:15963492
- Ciita (class II transactivator): Ciita<tm2Wrth>/Ciita<tm2Wrth> PMID:15322541
- Esr1 (estrogen receptor 1 (alpha)): Esr1<tm1Ksk>/Esr1<tm1Ksk> PMID:12603601; Esr1<tm1.1Mma>/Esr1<tm1.1Mma> PMID:21444817; Esr1<tm1Arnal>/Esr1<tm1Arnal> PMID:21444817; 1 more
- Fas (Fas cell surface death receptor): Fas<lpr>/Fas<lpr> PMID:17073941
- Fcer1g (Fc receptor, IgE, high affinity I, gamma polypeptide): Fcer1g<tm1Rav>/Fcer1g<tm1Rav> PMID:9062348
- Fcmr (Fc fragment of IgM receptor): Fcmr<tm1Ohno>/Fcmr<tm1Ohno> PMID:22984178
- Fus (fused in sarcoma): Fus<Gt(U3NeoSV1)HO14Ggh>/Fus<Gt(U3NeoSV1)HO14Ggh> PMID:10655065
- Ggta1 (glycoprotein galactosyltransferase alpha 1, 3): Ggta1<tm1Jbl>/Ggta1<tm1Jbl> PMID:16082726
- H2 (histocompatibility-2, MHC): H2<dlAb1-Ea>/H2<dlAb1-Ea> PMID:10468609
- H2-Ab1 (histocompatibility 2, class II antigen A, beta 1): H2-Ab1<bm12>/H2-Ab1<bm12> PMID:2358682
- Hr (Hr, lysine demethylase and nuclear receptor corepressor): Hr<USP>/Hr<USP> PMID:7640630
- Icos (inducible T cell co-stimulator): Icos<tm1Flv>/Icos<tm1Flv> PMID:11343121; Icos<tm1Shr>/Icos<tm1Shr> PMID:11343122
- Icosl (icos ligand): Icosl<tm1Cdon>/Icosl<tm1Cdon> PMID:14615582
- Ifnar1 (interferon (alpha and beta) receptor 1): Ifnar1<tm1Agt>/Ifnar1<tm1Agt> PMID:16123129
- Ifng (interferon gamma): Ifng<tm1Ts>/Ifng<tm1Ts> PMID:7561104; Ifng<tm1Ts>/Ifng<tm1Ts> PMID:9469425; Ifng<tm1Ts>/Ifng<tm1Ts> PMID:7908325
- Ifngr1 (interferon gamma receptor 1): Ifngr1<tm1Agt>/Ifngr1<tm1Agt> PMID:16123129
- Igh (immunoglobulin heavy chain complex): Igh<deltaD>/Igh<deltaD> PMID:15699070; Igh<tm3Hws>/Igh<tm3Hws> PMID:19050258; Igh<tm1Ktom>/Igh<tm1Ktom> PMID:22051050
- Igh-J (immunoglobulin heavy chain, joining region): Igh-J<tm1.1Lave>/Igh-J<tm1.1Lave> PMID:21908739
- Igha (immunoglobulin heavy constant alpha): Igha<tm1Grh>/Igha<tm1Grh> PMID:11123296
- Ighd (immunoglobulin heavy constant delta): Ighd<dmit>/Ighd<dmit>
- Igkc (immunoglobulin kappa constant): Igkc<tm1Jkbv>/Igkc<tm1Jkbv> PMID:9687526
- Il21r (interleukin 21 receptor): Il21r<tm1Kopf>/Il21r<tm1Kopf> PMID:17077330; Il21r<tm1Wjl>/Il21r<tm1Wjl> PMID:12446913
- Il2rg (interleukin 2 receptor, gamma chain): Il2rg<tm1Sug>/Y PMID:8562967
- Il6st (interleukin 6 signal transducer): Il6st<tm1Wme>/Il6st<tm1Wme> PMID:9815272
- Irf1 (interferon regulatory factor 1): Irf1<tm1Cwe>/Irf1<tm1Cwe> PMID:16123129
- Lat (linker for activation of T cells): Lat<tm1.1Lov>/Lat<tm1.1Lov> PMID:12065840
- Lck (lck proto-oncogene, Src family tyrosine kinase): Lck<tm1.1Litt>/Lck<tm1.1Litt> PMID:19668367
- Ly6a (lymphocyte antigen 6 family member A): Ly6a<tm1Pmf>/Ly6a<tm1Pmf> PMID:9271586
- Mbl1 (mannose-binding lectin (protein A) 1): Mbl1<tm1Rala>/Mbl1<tm1Rala> PMID:17404294
- Nfat5 (nuclear factor of activated T cells 5): Nfat5<tm1Snh>/Nfat5<+> PMID:15247420
- Nfatc1 (nuclear factor of activated T cells, cytoplasmic, calcineurin dependent 1): Nfatc1<tm1Glm>/Nfatc1<tm2Glm> PMID:9462518
- Nfkb2 (nuclear factor of kappa light polypeptide gene enhancer in B cells 2, p49/p100): Nfkb2<tm1Sbn>/Nfkb2<tm1Sbn> PMID:9432973
- Npy1r (neuropeptide Y receptor Y1): Npy1r<tm1.1Wpg>/Npy1r<tm1.1Wpg> PMID:16330815
- Pdcd1 (programmed cell death 1): Pdcd1<tm1Hon>/Pdcd1<tm1Hon> PMID:9796923
- Pigr (polymeric immunoglobulin receptor): Pigr<tm1Fejo>/Pigr<tm1Fejo> PMID:10510081; Pigr<tm1Rast>/Pigr<tm1Rast> PMID:12594279
- Pitx3 (paired-like homeodomain transcription factor 3): Pitx3<eyl>/Pitx3<eyl> PMID:20033184
- Pld4 (phospholipase D family member 4): Pld4<thss>/Pld4<thss> PMID:30679154
- Prkcd (protein kinase C, delta): Prkcd<tm1Kin>/Prkcd<tm1Kin> PMID:16481047
- Ptpn6 (protein tyrosine phosphatase, non-receptor type 6): Ptpn6<me-v>/Ptpn6<me-v> PMID:6334306
- Rag1 (recombination activating 1): Rag1<tm1Jsek>/Rag1<tm1Jsek> PMID:19126872
- Rasgrp1 (RAS guanyl releasing protein 1): Rasgrp1<tm1.1Wz>/Rasgrp1<tm1.1Wz> PMID:22719950
- Relb (Relb proto-oncogene, NFKB subunit): Relb<tm1Brv>/Relb<tm1Brv> PMID:9164938
- Riox2 (ribosomal oxygenase 2): Riox2<tm1Mtsun>/Riox2<tm1Mtsun> PMID:23748603
- Sema4d (sema domain, immunoglobulin domain (Ig), transmembrane domain (TM) and short cytoplasmic domain, (semaphorin) 4D): Sema4d<tm1Kik>/Sema4d<tm1Kik> PMID:11114376
- Sh2d1a (SH2 domain containing 1A): Sh2d1a<tm1Cpt>/Sh2d1a<tm1Cpt> PMID:22613797; Sh2d1a<tm1Cpt>/Y PMID:22613797
- Sppl2a (signal peptide peptidase like 2A): Sppl2a<m1Anu>/Sppl2a<m1Anu> PMID:23267016
- Stat6 (signal transducer and activator of transcription 6): Stat6<tm1Gru>/Stat6<tm1Gru> PMID:9500796
- Tbx21 (T-box 21): Tbx21<tm1Glm>/Tbx21<tm1Glm> PMID:11786644
- Tnfrsf11b (tumor necrosis factor receptor superfamily, member 11b (osteoprotegerin)): Tnfrsf11b<tm1Eac>/Tnfrsf11b<tm1Eac> PMID:11160187
- Tnfrsf13b (tumor necrosis factor receptor superfamily, member 13b): Tnfrsf13b<tm1Vmd>/Tnfrsf13b<tm1Vmd> PMID:11429549
- Tnfrsf9 (tumor necrosis factor receptor superfamily, member 9): Tnfrsf9<tm1Byk>/Tnfrsf9<tm1Byk> PMID:12023342
- Tslp (thymic stromal lymphopoietin): Tslp<tm1(KOMP)Vlcg>/Tslp<tm1(KOMP)Vlcg> PMID:22585305

Phenotype: abnormal immunoglobulin level
deviation from the normal levels of glycoproteins present in the blood and other tissue, often functioning as antibodies
Identifier: MP:0002490
Synonyms: abnormal immunoglobulin concentration
Parent terms: is a abnormal humoral immune response; is a abnormal B cell physiology; is a abnormal immune serum protein physiology
Child terms with annotated genes: decreased immunoglobulin level (316); increased immunoglobulin level (308); abnormal IgA level (122); abnormal IgD level (18); abnormal IgE level (150); abnormal IgG level (389); abnormal IgM level (225)
